Organism: Homo sapiens
Source: Harmonizome dataset GAD Gene-Disease Associations
Set type: disease
Association: gene-disease associations curated from genetic association studies
Measurement: genetic association by data aggregation from genome-wide association and other genetic association studies

Genes (7):
ZPR1, LDLR, SCARB1, PSRC1, APOC1, PLA2G7, CELSR2

Gene set: 1-alkyl-2-acetylglycerophosphocholine esterase
disease cluster belonging to disease group cardiovascular (Genetic Association Database)
